# CYP4F11

Organism: Homo sapiens
Source: miEAA, NPInter mature

microRNAs (16):
hsa-miR-324-3p, hsa-miR-1288-3p, hsa-miR-513a-3p, hsa-miR-363-3p, hsa-miR-1913, hsa-miR-22-3p, hsa-miR-30b-3p, hsa-miR-4329, hsa-miR-596, hsa-miR-3160-3p, hsa-miR-584-5p, hsa-miR-1224-3p, hsa-miR-204-5p, hsa-miR-4303, hsa-miR-211-5p, hsa-miR-4282
